# visceral heterotaxy 5

Organism: Rattus norvegicus
Source: Rat Genome Database disease ontology annotations
Evidence codes: ISO sequence orthology

A visceral heterotaxy that is characterized by complete right-to-left reversal of the position of the major thoracic and abdominal organs and that has material basis in heterozygous mutation in the NODAL gene on chromosome 10q22.

Genes annotated directly (18):
- Acvr2b (activin A receptor type 2B): ISO from CTD PMID:9916847
- Anks6 (ankyrin repeat and sterile alpha motif domain containing 6): ISO from CTD PMID:23793029
- Ccdc39 (coiled-coil domain 39 molecular ruler complex subunit): ISO from ClinVar PMID:21131972
- Cfap52 (cilia and flagella associated protein 52): ISO from ClinVar PMID:16199547
- Cfap61 (cilia and flagella associated protein 61): ISO from ClinVar PMID:25741868
- Dnaaf1 (dynein, axonemal, assembly factor 1): ISO from ClinVar PMID:16199547
- Dnah11 (dynein, axonemal, heavy chain 11): ISO from ClinVar PMID:17576681
- Dnah5 (dynein, axonemal, heavy chain 5): ISO from ClinVar PMID:11062149
- Dnah7 (dynein, axonemal, heavy chain 7): ISO from ClinVar PMID:25741868
- Nme7 (NME/NM23 family member 7): susceptibility, ISO PMID:20080492
- Nodal (nodal growth differentiation factor): ISO from OMIM; ISO from ClinVar PMID:16199547
- Nphp3 (nephrocystin 3): ISO PMID:18371931
- Odad2 (outer dynein arm docking complex subunit 2): ISO from ClinVar PMID:16199547
- Pkd1l1 (polycystin 1 like 1, transient receptor potential channel interacting): ISO from ClinVar PMID:25741868 | susceptibility, ISO PMID:20080492
- Rab23 (RAB23, member RAS oncogene family): ISO from ClinVar PMID:25741868
- Taok1 (TAO kinase 1): ISO from ClinVar PMID:25741868
- Usp11 (ubiquitin specific peptidase 11): ISO from ClinVar
- Zic3 (Zic family zinc finger 3): ISO PMID:9354794

Identifier: DOID:758
Synonyms: complete transposition; HTX5; laterality sequence; NODAL-RELATED CONDITION; situs inversus; situs inversus totalis
Parent terms: is a visceral heterotaxy; is a autosomal dominant disease
